# linoleate 9S-lipoxygenase activity

Organism: Canis lupus familiaris
Source: Gene Ontology annotations
Aspect: molecular function
Evidence codes: IEA electronic annotation

Catalysis of the reaction: linoleate + O2 = (9S,10E,12Z)-9-hydroperoxy-10,12-octadecadienoate.

Genes annotated directly (1):
- ALOX12B (arachidonate 12-lipoxygenase, 12R type): enables, IEA

Identifier: GO:1990136
Synonyms: linoleate:oxygen 9S-oxidoreductase activity
Parent terms: is a oxidoreductase activity, acting on single donors with incorporation of molecular oxygen, incorporation of two atoms of oxygen
